Organism: Homo sapiens
Source: miEAA, miRPathDB GO Biological process mature

microRNAs (13):
- hsa-miR-148a-3p
- hsa-miR-6732-5p
- hsa-miR-6836-5p
- hsa-miR-185-5p
- hsa-miR-6132
- hsa-miR-16-5p
- hsa-miR-6722-3p
- hsa-miR-1-3p
- hsa-miR-1909-3p
- hsa-miR-503-5p
- hsa-miR-15a-5p
- hsa-miR-935
- hsa-miR-6878-5p

microRNA set: protein folding in endoplasmic reticulum
